GO term: DNA damage tolerance
Species: Sus scrofa
Database: Gene Ontology annotations
Description: A process that promotes the bypass of single-stranded DNA lesions encountered by DNA polymerases during DNA replication, thereby preventing replication fork stalling and allowing completion of DNA replication without removing the damage.
Identifier: GO:0006301
Synonyms: postreplication DNA repair; postreplication repair
Parent terms: is a DNA metabolic process; is a DNA damage response; part of DNA replication
Child terms with annotated genes: translesion synthesis (21)
Aspect: biological process
Evidence codes: IBA biological aspect of ancestor; IEA electronic annotation

Genes annotated directly (2):
- UBE2N (ubiquitin conjugating enzyme E2 N): involved in, IBA
- AKTIP (AKT interacting protein): involved in, IBA

Genes annotated directly: involved in, IEA (4):
MSH2 POLH RAD18 BRCA1

Further genes annotated to more specific terms (20):
- A0A8W4F847
- DTL (denticleless E3 ubiquitin protein ligase homolog)
- FAAP20 (FA core complex associated protein 20)
- MAD2L2 (mitotic arrest deficient 2 like 2)
- PCLAF (PCNA clamp associated factor)
- PCNA (proliferating cell nuclear antigen)
- POLD1 (DNA polymerase delta 1, catalytic subunit)
- POLD2 (DNA polymerase delta 2, accessory subunit)
- POLDIP2 (DNA polymerase delta interacting protein 2)
- POLE2 (DNA polymerase epsilon 2, accessory subunit)
- POLI (DNA polymerase iota)
- POLK (DNA polymerase kappa)
- POLN (DNA polymerase nu)
- POLQ (DNA polymerase theta)
- PRIMPOL (primase and DNA directed polymerase)
- REV1 (REV1 DNA directed polymerase)
- REV3L (REV3 like, DNA directed polymerase zeta catalytic subunit)
- SPRTN (SprT-like N-terminal domain)
- VCP (valosin containing protein)
- ZBTB1 (zinc finger and BTB domain containing 1)
